Stromal cell, Liver
Mus musculus, CellMarker 2.0

Cell Ontology: CL:0000499
Papers: XYZeq: Spatially resolved single-cell RNA sequencing reveals expression heterogeneity in the tumor microenvironment. Science advances 2021 (PMID 33883145)
Tissue: Liver
Condition: normal

Marker genes (2):
- Prkg1 (protein kinase, cGMP-dependent, type I): experiment (PMID 33883145)
- Gpc6 (glypican 6): experiment (PMID 33883145)
